# increased glucagon secretion

Organism: Mus musculus (genes given as human orthologs)
Source: Harmonizome dataset MPO Gene-Phenotype Associations
Set type: phenotype
Association: gene-phenotype associations from phenotyping studies of knockout mice
Measurement: association by various assays depending on phenotype

greater than normal production or release of this hormone secreted by the alpha cells of the islets of Langerhans; it normally plays a role in regulation of blood glucose concentration, ketone metabolism, and other biochemical and physiological processes (Mammalian Phenotype Ontology, MP_0002710)

Genes (7):
PDX1 THRA WFS1 LEPR GCGR MIR375 CADPS2

Link: http://www.informatics.jax.org/searches/Phat.cgi?id=MP:0002710
